Organism: Homo sapiens
Source: Alliance of Genome Resources disease annotations
Evidence codes: IEA electronic annotation

Associated genes (2):
- GDF5 (growth differentiation factor 5): implicated via orthology, IEA based on Gdf5 (Mmu)
- FGF9 (fibroblast growth factor 9): implicated via orthology, IEA based on Fgf9 (Mmu)

Further genes annotated to more specific terms (2):
GDF6, NOG

Disease: multiple synostoses syndrome
A dysostosis that is characterized by characterized by multiple joint fusions, usually commencing in the hands, conductive deafness, and characteristic facial features, including a broad, tubular-shaped nose and a thin upper vermilion.
Identifier: DOID:0050794
Parent terms: is a autosomal dominant disease; is a synostosis; is a syndrome
Child terms with annotated genes: multiple synostoses syndrome 1 (2); multiple synostoses syndrome 2 (1); multiple synostoses syndrome 3 (1); multiple synostoses syndrome 4 (1)
